NAD+ binding
Homo sapiens, Gene Ontology annotations

Binding to the oxidized form, NAD, of nicotinamide adenine dinucleotide, a coenzyme involved in many redox and biosynthetic reactions.

Identifier: GO:0070403
Synonyms: NAD (oxidized) binding; oxidized NAD binding; oxidized nicotinamide adenine dinucleotide binding
Parent terms: is a anion binding; is a NAD binding
Aspect: molecular function
Evidence codes: EXP inferred from experiment; IBA biological aspect of ancestor; IDA direct assay; IEA electronic annotation; IMP mutant phenotype; ISS sequence or structural similarity

Genes annotated directly (13):
- ALDH1A1 (aldehyde dehydrogenase 1 family member A1): enables, IDA PMID:25634381
- HADH (hydroxyacyl-CoA dehydrogenase): enables, IDA PMID:10840044; IEA
- ALDH1A3 (aldehyde dehydrogenase 1 family member A3): enables, IDA PMID:27759097; IEA
- SIRT6 (sirtuin 6): enables, IEA; ISS
- GLUD1 (glutamate dehydrogenase 1): enables, IDA PMID:12193607
- PARP15 (poly(ADP-ribose) polymerase family member 15): enables, IMP PMID:16061477; IMP PMID:25635049; IEA
- SIRT2 (sirtuin 2): enables, IDA PMID:11427894; IEA
- ALDH9A1 (aldehyde dehydrogenase 9 family member A1): enables, EXP (has input ChEBI:15846) PMID:32717224
- PARP14 (poly(ADP-ribose) polymerase family member 14): enables, IMP PMID:16061477; IEA
- CRYL1 (crystallin lambda 1): enables, IDA PMID:15809331; IEA
- UXS1 (UDP-glucuronate decarboxylase 1): enables, IDA PMID:22810237; IDA PMID:23072385; IDA PMID:25521717; IEA; 1 more
- HPGD (15-hydroxyprostaglandin dehydrogenase): enables, IDA PMID:16828555; IDA PMID:21072165
- SIRT5 (sirtuin 5): enables, IDA PMID:21908771; IDA PMID:22076378; IEA

Genes annotated directly: enables, IEA (6):
SIRT3, SIRT1, HADHA, SIRT7, EHHADH, SIRT4

Shown not to apply (2):
- PARP9 (poly(ADP-ribose) polymerase family member 9): enables, IMP PMID:16061477
- ZC3HAV1 (zinc finger CCCH-type containing, antiviral 1): enables, IMP PMID:25635049
